Organism: Xenopus laevis
Source: Gene Ontology annotations
Aspect: molecular function
Evidence codes: IEA electronic annotation; ISS sequence or structural similarity

Genes annotated directly (1):
- ncs1.L (neuronal calcium sensor 1 L homeolog): enables, ISS

Genes annotated directly: enables, IEA (16):
cacna1b.S, cacna1c.S, cacna1i.L, cacna1s.S, cacnb1.L, cacnb1.S, cacnb2.L, cacnb2.S, cacnb3.L, cacnb3.S, cacnb4.L, cacnb4.S, cacng1.L, cacng1.S, cacng4.L, cacng4.S

GO term: voltage-gated calcium channel activity
Enables the transmembrane transfer of a calcium ion by a voltage-gated channel. A voltage-gated channel is a channel whose open state is dependent on the voltage across the membrane in which it is embedded.
Identifier: GO:0005245
Synonyms: depolarization-activated voltage gated calcium channel activity; depolarization-activated voltage-gated calcium channel; depolarization-activated voltage-gated calcium channel activity; voltage gated calcium channel activity; voltage-dependent calcium channel activity; voltage-gated calcium ion channel activity
Parent terms: is a calcium channel activity; is a voltage-gated monoatomic cation channel activity
